PERINDOPRIL ERBUMINE
Homo sapiens, DSigDB

Evidence: approved drug, PubChem bioassay activity

Targets (1):
- ACE (angiotensin I converting enzyme)
